Organism: Homo sapiens
Source: Harmonizome dataset HMDB Metabolites of Enzymes
Set type: metabolite
Association: protein-metabolite associations by manual literature curation
Measurement: association by literature curation

Genes (34):
APOA1, APOA4, APOA5, APOB, APOC3, APOE, CD36, CEL, CES1, CETP, CPT1A, CPT1B, CPT2, DGAT1, DGAT2, LIPA, LIPC, LIPE, LIPF, LIPG, LPL, MGLL, MOGAT1, MOGAT2, MOGAT3,
MTTP, P4HB, PLB1, PNLIP, PNLIPRP1, PNLIPRP2, PNPLA3, PNPLA4, SLC27A1

Set: TG(18:1(11Z)/20:2n6/20:1(11Z))
Link: http://www.hmdb.ca/metabolites/HMDB49431
